Compounds and their targets, Probes & Drugs
Organism: Homo sapiens
Each line gives the genes, then the name.

MEN1 (biochemical pActivity 6.19) -> MI-3
MEN1 (biochemical pActivity 6.41); KMT2A (biochemical pActivity 6.41) -> ML227
MEN1 (biochemical pActivity 6.56) -> PD144708
MEN1 (biochemical pActivity 6.71) -> PD144697
MEN1 (biochemical pActivity 7.05) -> ML399
MEN1 (biochemical pActivity 7.08) -> M?89
MEN1 (biochemical pActivity 7.09) -> PD144693
MEN1 (biochemical pActivity 7.16); KMT2A (inhibitor; biochemical pActivity 7.07) -> MIV-6R
MEN1 (biochemical pActivity 7.17) -> MIV-6R
MEN1 (biochemical pActivity 7.93; cellular pActivity 8.0); KMT2A (biochemical pActivity 7.85) -> MI-503
MEN1 (biochemical pActivity 8.19; cellular pActivity 8.0); KMT2A (biochemical pActivity 7.68) -> MI-538
MEN1 (biochemical pActivity 8.57) -> M-1211
MEN1 (biochemical pActivity 9.98); KMT2A (biochemical pActivity 4.4) -> VTP50469
MEN1 (cellular pActivity 8.05) -> PD128124
MEN1 (covalent; biochemical pActivity 8.3) -> PD167817
MEN1 (covalent; biochemical pActivity 8.4) -> PD167839
MEN1 (covalent; biochemical pActivity 8.52) -> PD167819
MEN1 (covalent; biochemical pActivity 8.7) -> PD167815
MEN1 (covalent; biochemical pActivity 8.7) -> PD167821
MEN1 (covalent; biochemical pActivity 8.7) -> PD167823
MEN1 (covalent; biochemical pActivity 8.7) -> PD167825
MEN1 (covalent; biochemical pActivity 8.7) -> PD167829
MEN1 (covalent; biochemical pActivity 8.7) -> PD167831
MEN1 (covalent; biochemical pActivity 8.7) -> PD167833
MEN1 (covalent; biochemical pActivity 8.7) -> PD167841
MEN1 (covalent; biochemical pActivity 8.77) -> PD167779
MEN1 (covalent; biochemical pActivity 9.0) -> PD167837
MEN1 (inhibitor) -> ziftomenib
MEN1 (inhibitor; covalent) -> PD193517
MEN1 (inhibitor; covalent; biochemical pActivity 8.48); KMT2A (biochemical pActivity 8.5) -> PD167777
MEN1 (inhibitor; covalent; biochemical pActivity 8.59; cellular pActivity 8.7) -> M-808
MENA (biochemical pActivity 4.66) -> MenA-IN-2
MENB (biochemical pActivity 5.0) -> CL-832268
MENB (biochemical pActivity 5.5) -> PD095795
MEP1B (biochemical pActivity 7.64); MEP1A (cellular pActivity 6.2) -> PD128096
MERTK (biochemical pActivity 5.69) -> WAY-312136-A
MERTK (biochemical pActivity 6.67; cellular pActivity 6.67); AXL (biochemical pActivity 8.89; cellular pActivity 8.32) -> DS-1205
MERTK (inhibitor; biochemical pActivity 7.0); AXL (inhibitor; biochemical pActivity 7.0); CSF1R (inhibitor; biochemical pActivity 7.0) -> adrixetinib
MERTK (inhibitor; biochemical pActivity 7.67); TYRO3 (inhibitor; biochemical pActivity 6.0) -> MerTK inhibitor 11
MET (activator, agonist; drug target) -> Terevalefim
